GO term: high-affinity L-arginine transmembrane transporter activity
Species: Gallus gallus
Database: Gene Ontology annotations
Description: Enables the transfer of arginine from one side of a membrane to the other. In high-affinity transport the transporter is able to bind the solute even if it is only present at very low concentrations.
Identifier: GO:0005289
Synonyms: high affinity arginine transmembrane transporter activity; high-affinity arginine transmembrane transporter activity
Parent terms: is a high-affinity basic amino acid transmembrane transporter activity; is a L-arginine transmembrane transporter activity
Aspect: molecular function
Evidence codes: IBA biological aspect of ancestor; IEA electronic annotation

Genes annotated directly (1):
- SLC25A29 (solute carrier family 25 member 29): enables, IBA; IEA
